# NONMMUG002593

Organism: Mus musculus
Source: miEAA, NPInter mature

microRNAs (4):
- mmu-miR-28a-5p
- mmu-miR-708-5p
- mmu-miR-493-3p
- mmu-miR-665-3p
